Organism: Schizosaccharomyces pombe
Source: Gene Ontology annotations
Aspect: biological process
Evidence codes: IBA biological aspect of ancestor; IDA direct assay; IEA electronic annotation; IGI genetic interaction; IMP mutant phenotype; IPI physical interaction; ISO sequence orthology; ISS sequence or structural similarity; TAS traceable author statement

Genes annotated directly (18):
- cdc48 (AAA family ATPase CDC48): involved in, IGI with lub1 PMID:14993272
- cdt2 (WD repeat protein Cdt2): involved in, IMP PMID:16252005
- def1 (RNAPII degradation factor Def1): involved in, ISO
- fub2 (PI31 proteasome regulator family protein): involved in, ISO
- pof12 (F-box protein Pof12): involved in, TAS PMID:15147268
- pof13 (F-box protein Pof13): involved in, TAS PMID:15147268
- pof14 (F-box protein Pof14): involved in, IPI with erg9 PMID:17016471
- pof3 (F-box protein Pof3): involved in, IMP PMID:23349636
- pop1 (cullin 1 adaptor protein Pop1): involved in, IMP PMID:10209119
- rfp1 (SUMO-targeted ubiquitin-protein ligase subunit Rfp1): involved in, IDA PMID:28552615
- rfp2 (SUMO-targeted ubiquitin-protein ligase subunit Rfp2): involved in, IDA PMID:28552615
- san1 (RING finger protein): involved in, IMP (has input cnp1) PMID:21324894
- sfp47 (SH3 domain-containing protein): involved in, IPI with ubp4 PMID:20838651
- slx8 (SUMO-targeted ubiquitin-protein ligase E3 Slx8): involved in, IDA PMID:28552615; IBA
- ubc11 (ubiquitin-conjugating enzyme E2-C Ubc11): involved in, IMP PMID:23442800
- ubc14 (ubiquitin conjugating enzyme Ubc14): involved in, ISS
- ubc4 (ubiquitin-conjugating enzyme Ubc4): involved in, IMP PMID:21324894; IMP (has input cut2) PMID:23442800; IMP (has input cdc13) PMID:23442800; IBA
- ubx4 (UBX domain protein Ubx4): involved in, ISO

Genes annotated directly: involved in, IBA (22):
rpn1302 mot2 csn3 hul5 ubc7 bsd1 rpn1301 dsk2 rpn6 rpn3 rbx1 itt1 ptr1 dbl4 mub1 uba1 rpn9 mpe1 apc11 SPOM_SPAC2F3.16 SPOM_SPBC1E8.02 ubc8

Genes annotated directly: involved in, IEA; IBA (5):
- elc1 (elongin C)
- pub1 (HECT-type ubiquitin-protein ligase E3 Pub1)
- pub2 (HECT-type ubiquitin-protein ligase E3 Pub2)
- pub3 (HECT-type ubiquitin-protein ligase Pub3)
- ufd2 (ubiquitin-protein ligase E4)

Genes annotated directly: involved in, IEA (19):
apc2, cul1, cul3, cul4, npl4, pre10, pre5, pre6, pre8, pre9, pup2, scl1, skp1, SPOM_SPAC12B10.01C, ubc1, ubr1, uch1, uch2, ufd1

Further genes annotated to more specific terms (114):
- fbh1 (DNA helicase I, ubiquitin ligase F-box adaptor Fbh1)
- vps24 (ESCRT-III subunit protein VPS24)
- rpn12 (proteasome regulatory particle lid subunit RPN12)
- btb3 (ubiquitin ligase Btb3)
- apc13 (anaphase-promoting complex TPR lobe accessory factor Apc13)
- rpn501 (19S proteasome regulatory subunit Rpn501)
- htr12 (serine protease)
- SPOM_SPCC1739.01 (zf-CCCH type zinc finger protein)
- vps4 (AAA family ATPase Vps4)
- ubc6 (ubiquitin conjugating enzyme Ubc6)
- rhp6 (ubiquitin-conjugating enzyme E2 2)
- dsc5 (UBA/UAS domain-containing protein)
- rpn2 (proteasome regulatory subunit Rpn2)
- pre4 (proteasome core particle subunit beta 7)
- rhp23 (UV excision repair protein rhp23)
- htr11 (serine protease)
- fub1 (PI31 proteasome inhibitor domain-containing protein)
- gid5 (protein Gid5)
- ipa1 (mRNA processing protein)
- rpn10 (proteasome regulatory particle base subunit RPN10)
- pop2 (F-box/WD repeat protein Pop2)
- rhp7 (DNA repair protein)
- ubp2 (ubiquitin hydrolase Ubp2)
- ckn1 (DNA repair ERCC8 family protein ckn1)
- mfr1 (ubiquitin ligase Mfr1)
- fes1 (Hsp70 nucleotide exchange factor)
- sst4 (ESCRT 0 complex subunit sst4)
- pib1 (ubiquitin-protein ligase E/phosphatidylinositol(3)-phosphate binding protein)
- hse1 (ESCRT-0 subunit protein HSE1)
- bro1 (vacuolar protein-sorting protein)
- ddb1 (protein Ddb1)
- ate1 (arginine-tRNA--protein transferase)
- pof9 (F-box protein Pof9)
- rpn8 (proteasome regulatory subunit Rpn8)
- rnf10 (ubiquitin-protein ligase E3)
- pts1 (proteasome core particle subunit beta 5)
- slp1 (ubiquitin ligase Slp1)
- gid2 (ubiquitin-protein ligase E3)
- pof5 (F-box protein Pof5)
- pam1 (proteasome core particle subunit beta 6)
- fzr2 (meiotic fizzy-related APC coactivator Fzr2)
- txl1 (thioredoxin-1-like protein Txl1)
- rqc1 (protein Rqc1)
- did4 (ESCRT-III subunit protein DID4)
- bag102 (BAG family molecular chaperone regulator Bag102)
- lub1 (WD repeat protein Lub1)
- did2 (ESCRT III complex subunit Did2)
- cut9 (anaphase-promoting complex TPR lobe subcomplex subunit Cut9/Apc6)
- rpt3 (proteasome regulatory subunit Rpt3)
- pof11 (F-box/WD repeat protein Pof11)
- ubp14 (ubiquitin hydrolase Ubp14)
- ubi4 (ubiquitin)
- cut4 (anaphase-promoting complex platform subcomplex scaffold subunit Apc1)
- apc15 (anaphase-promoting complex platform subcomplex scaffold subunit Apc15)
- pre3 (proteasome core particle subunit beta 1 Pre3)
- hrd1 (synviolin family ubiquitin-protein ligase Hrd1)
- rpn502 (19S proteasome regulatory subunit Rpn502)
- gid8 (ubiquitin ligase complex subunit protein)
- dsc1 (ubiquitin-protein ligase E3)
- doa10 (ubiquitin ligase Doa10)
- vps28 (ESCRT-I subunit protein VPS28)
- ubc15 (ubiquitin-conjugating enzyme Ubc15)
- glm1 (glomulin)
- srw1 (substrate-specific mitotic G1 APC coactivator Srw1/Ste9)
- dot2 (ESCRT-II subunit protein Dot2)
- rpn7 (proteasome regulatory particle lid subunit RPN7)
- pup1 (proteasome core particle subunit beta 2)
- vps20 (ESCRT-III subunit protein VPS20)
- pof7 (F-box protein Pof7)
- rpt2 (proteasome regulatory particle base subunit RPT2)
- apc14 (anaphase-promoting complex subunit Apc14)
- rqt4 (transcription coactivator Rqt4)
- ubr11 (ubiquitin-protein ligase E3 Ubr11)
- rkr1 (ubiquitin-protein ligase E3)
- ubp3 (ubiquitin hydrolase Ubp3)
- fzr3 (meiotic fizzy-related APC coactivator Fzr3)
- gid9 (ubiquitin ligase complex subunit)
- rpt6 (proteasome regulatory subunit Rpt6)
- ear1 (SPRY domain membrane protein, specificity factor required for ubiquitination Ear1)
- mts4 (proteasome regulatory particle base subunit RPN1)
- ubx2 (UBX domain protein Ubx2)
- mud1 (UBA domain protein Mud1)
- tre1 (Transferrin receptor-like protease Tre1)
- dbl5 (ubiquitin-protein ligase E3 Dbl5)
- pof10 (F-box/WD repeat protein Pof10)
- apc10 (anaphase-promoting complex substrate recognition subunit Apc10)
- rpt1 (proteasome regulatory subunit Rpt1)
- pre1 (proteasome core particle subunit beta 4)
- nnk1 (serine/threonine protein kinase Nnk1)
- ubp6 (ubiquitin hydrolase Ubp6)
- sst2 (AMSH-like ubiquitin-specific protease)
- sst6 (ESCRT I complex subunit Vps23)
- vps25 (ESCRT-II subunit protein VPS25)
- hcn1 (anaphase-promoting complex TPR lobe accessory factor subunit Hcn1/Apc12)
- pof2 (F-box protein Pof2)
- gid7 (WD repeat-containing protein)
- pof1 (F-box/WD repeat-containing protein Pof1)
- rpn11 (proteasome regulatory particle lid subunit RPN11)
- cut8 (nuclear proteasome tethering factor Cut8)
- bop1 (ubiquitin-protein ligase E3)
- rpt5 (proteasome regulatory subunit Rpt5)
- pup3 (proteasome core particle subunit beta 3 Pup3)
- rpt4 (proteasome regulatory subunit Rpt4)
- cps3 (zinc finger protein Cps3)
- ubx3 (UBX domain-containing protein Ubx3)
- rqc2 (ribosome quality control complex subunit Rqc2)
- nuc2 (anaphase-promoting complex TPR lobe subcomplex subunit Apc3)
- apc5 (anaphase-promoting complex platform subcomplex scaffold TPR subunit Apc5)
- cut20 (anaphase-promoting complex platform subcomplex scaffold WD repeat subunit Apc4/Cut20)
- cut23 (anaphase-promoting complex TPR lobe subcomplex subunit Apc8)
- ist1 (MVB sorting pathway protein)
- gid1 (GID complex subunit, Ran GTPase binding protein Gid1)
- vps32 (ESCRT-III subunit protein Vps32)
- vps36 (ESCRT-II subunit protein VPS36)

GO term: ubiquitin-dependent protein catabolic process
The chemical reactions and pathways resulting in the breakdown of a protein or peptide by hydrolysis of its peptide bonds, initiated by the covalent attachment of a ubiquitin group, or multiple ubiquitin groups, to the protein.
Identifier: GO:0006511
Synonyms: ubiquitin-dependent protein breakdown; ubiquitin-dependent protein catabolism; ubiquitin-dependent protein degradation; ubiquitin-dependent proteolysis
Parent terms: is a modification-dependent protein catabolic process
Child terms with annotated genes: proteasome-mediated ubiquitin-dependent protein catabolic process (132); ubiquitin-dependent protein catabolic process via the multivesicular body sorting pathway (20)
